microRNA set: basal dendrite (GO:0097441)
Species: Mus musculus
Database: miEAA, GO Annotations indirect mature

microRNAs (36):
mmu-miR-129-1-3p, mmu-miR-129-2-3p, mmu-miR-129-5p, mmu-miR-136-5p, mmu-miR-143-3p, mmu-miR-146a-5p, mmu-miR-155-5p, mmu-miR-17-5p, mmu-miR-181a-5p, mmu-miR-1896, mmu-miR-1955-3p, mmu-miR-1969, mmu-miR-200b-3p, mmu-miR-200c-3p, mmu-miR-202-5p, mmu-miR-203-3p, mmu-miR-223-3p, mmu-miR-26a-5p, mmu-miR-297a-5p, mmu-miR-301b-3p, mmu-miR-3064-5p, mmu-miR-3085-3p, mmu-miR-329-3p, mmu-miR-331-3p, mmu-miR-3470a,
mmu-miR-3572-3p, mmu-miR-362-3p, mmu-miR-362-5p, mmu-miR-369-3p, mmu-miR-374b-5p, mmu-miR-425-5p, mmu-miR-429-3p, mmu-miR-5101, mmu-miR-539-5p, mmu-miR-712-5p, mmu-miR-758-3p
